GO term: intracellular copper ion homeostasis
Species: Candida dubliniensis CD36
Database: Gene Ontology annotations
Description: A homeostatic process involved in the maintenance of a steady state level of copper ions within a cell.
Identifier: GO:0006878
Synonyms: cellular copper ion homeostasis
Parent terms: is a intracellular monoatomic cation homeostasis; is a copper ion homeostasis
Aspect: biological process
Evidence codes: IEA electronic annotation

Genes annotated directly (3):
- AMO1 (Amo1p): acts upstream of or within, IEA
- CCS1 (copper chaperone): acts upstream of or within, IEA
- SCO1 (Cu-binding protein): acts upstream of or within, IEA
